# Colonic Neoplasms

Organism: Homo sapiens
Source: DisGeNET, all sources
Class: Neoplastic Process

Score 0.3 or more (153):
APC, PTGS2, BCL2, MMP9, MYC, DNMT1, TP53, CDKN1A, CTNNB1, EGFR, KRAS, MLH1, PPARG, VEGFA, BAX, MTHFR, CDX2, STAT3, TYMS, ERBB2, SRC, LGR5, TNFSF10, PROM1, BIRC5,
CDKN2A, GAST, ALOX5, MMP7, NFKB1, POLB, TCF7L2, TNF, AXIN2, LEF1, XAF1, SLC5A8, CCND1, DPYD, IGF2, LEP, MUTYH, RELA, TGFBR2, BECN1, TNFRSF10A, PTP4A3, CBR1, CP, CYP26A1,
FBP1, MTOR, HSPB1, ICAM1, IFNG, IL1B, CXCL10, JUN, MCM2, NOS2, ODC1, SERPINB5, SLC16A1, SOD2, SPARC, TAGLN, RECK, IL32, NOX1, A2M, ACTA2, ACTG2, PARP4, ALDH1B1, ALOX12B,
ASCL2, ATP7A, BAK1, CACNA2D1, CCND2, CCNH, CKM, CRYAB, DEFA5, DMBT1, TYMP, MECOM, F5, FOLR1, FZD2, GAP43, GCG, GRIK2, GSTM5, GUCY1A1, HMGCS2, HES1, HSPA2, ID3, IGFBP1,
IL1RN, TNFRSF9, ITGA7, ITIH4, KCNH2, LPL, LTF, MAOB, MEP1A, MKI67, MMP12, NOTCH1, YBX1, OXT, PRKN, PCNA, PCP4, MAP2K6, RFC1, S100A4, S100A9, CCL20, SLC2A1, SLC19A1, SLC22A1,
SULT1A1, TCF19, TP53BP1, TPM3, UMPS, WT1, BAP1, EOMES, EIF3I, KDM5B, KDM1A, RCOR1, PLCB1, BRD4, SLCO1B3, SERTAD1, SH3KBP1, NOX4, RHOJ, NDRG2, TRMT11, RNF34, MACIR, LRG1, MIR223,
MIR98, PRR5-ARHGAP8, CCAT1

Score 0.1 to 0.3 (24):
COL18A1, BRAF, CA4, CCNE1, JAK3, MEN1, XDH, KIT, MDM2, BMPR1A, ERBB3, CHEK2, CD44, CEACAM5, MSH2, PDGFRA, RPS20, SDHA, SDHB, SDHC, STK11, SYMPK, SEMA4A, DDX53

Score below 0.1, mostly text-mined (770):
HIF1A, MT-CO2, ABCB1, PIK3CA, AKT1, CCKBR, MSH6, HPGD, HRAS, MAPK1, CYP2W1, MTCO2P12, NR0B1, CAV1, CEACAM3, MPZ, NME1, PIK3CG, PMP22, MAPK8, TGFB1, VDR, KLF4, FAS, FASLG,
ATM, CEACAM7, COL2A1, EGF, IGF1R, CXCL8, IL10, LGALS3, SMAD4, MUC2, PIK3CD, MAPK3, MAP2K7, PSG2, PTK2, SNAI1, SPP1, ZEB1, ACVR2A, XIAP, RHOA, ATOH1, BAD, BCL2L1, CEACAM1,
CASP3, RUNX3, CDX1, CLDN7, CYP1A1, EPAS1, ESR1, ESR2, GSTT1, NR4A1, IGF1, IL6, MMP2, MRC1, MUC1, MYB, PIK3CB, PPARD, PRKAB1, PRKCD, AURKA, NR1I2, SPHK1, DIABLO, SLC12A9,
MIR143, ACHE, ACP1, ACTB, BIRC3, B2M, BMP4, CASP8, CDH1, CHRM3, CCR7, MAPK14, CYP27B1, CD55, DCC, DDIT3, DLD, ELAVL1, ERCC1, F2RL1, FGFR4, GABPA, GNAS, CXCL1, CXCL2,
GSK3B, GSTM1, HDAC2, HK2, HPRT1, HRH2, HTC2, IL2, IL15, EIF3E, ITGA2, L1CAM, TACSTD2, MSH3, MSR1, MST1R, NFE2L2, PLA2G1B, PLA2G2A, PLA2G4A, PLAU, PLAUR, PRKAA1, PRKCA, PRKCB,
KLK6, PTHLH, PTK6, PTPN1, PVR, RAC1, SAT1, CCL2, CXCL12, SIM2, HLTF, SOX9, SP1, STAT1, STAT6, SYT1, TCF4, HNF1A, TGFA, TIMP1, UCP2, YWHAZ, PDE5A, TNFRSF10B, FGF18,
CFLAR, HDAC3, CLDN1, LPAR2, NHERF2, IFITM3, YAP1, KHDRBS1, CYSLTR1, PDE10A, RASSF1, DKK1, TBC1D9, PHLPP1, SPDEF, DKK4, C1GALT1C1, CD274, DCTN4, UGT1A1, HRH4, GORASP1, WNK1, BCL2L12, SESN2,
RETNLB, PRRT2, PLB1, ENPP7, MIR145, MIR15A, MIR17HG, H3P10, NAT2, ACY1, ADAM10, ADCYAP1, ADCYAP1R1, ADM, ADORA3, PARP1, ADRB3, TLE5, AHCY, ALDH1A3, AKR1B1, ALOX15, AMPD3, BIN1, APP,
APRT, STS, ZFHX3, ATP2A2, ATP2A3, ATP5F1E, ATR, BAG1, BCL9, OPN1SW, BGN, BID, PRDM1, BMP7, DST, BRCA1, BRCA2, CA8, CALB2, CALCA, CALR, CAST, CASP6, CASR, CAT,
CAV2, RUNX2, RUNX1, CBFA2T3, CBS, CCNB1, CD40, CD40LG, CDH2, CDK9, CDSN, CFL1, CHEK1, CHKA, CHRM1, CHRNA7, CHUK, CKB, CISH, CLU, CLIC1, CLN3, LTB4R, ABCC2, CNN1,
CNR1, COMP, COMT, KLF6, CRK, CRKL, CRP, HAPLN1, CRY1, CSF2, CSF3, CSK, CSNK1A1, VCAN, CCN2, CTLA4, CXADR, CYP1B1, CYP2A6, CYP2E1, CYP3A4, CYP17A1, DAG1, DCN, DDB2,
GADD45A, DDX5, DECR1, DEFA6, DES, NQO1, DLG1, DMP1, DNMT3A, DNMT3B, DOK1, DPP4, SLC26A3, DSC2, DTYMK, DUSP2, DVL1, E2F1, E2F4, LPAR1, EDN1, EFNB2, EGR1, EIF4A1, EIF4A2,
EIF4E, MARK2, ENG, ENO1, EPHB2, EPHB4, EPS8, EZH2, F2, F2R, FABP6, FABP7, FASN, FAT1, FDPS, FDXR, FGF2, FHIT, FOXO1, FLT1, FN1, FUT1, G6PD, GAPDH, GCH1,
GH1, GJA1, GCLC, GLI2, GLI3, GLS, GNAI1, GNAI2, GNAI3, GPER1, GPX2, GRM4, GRP, GRPR, GSTP1, GTF2H1, HDC, CFH, HGF, HIP1, HLA-A, HLA-G, HMGB1, HMOX1, HOXA3,
HOXA5, HRH1, PRMT1, HSF1, HSPA1A, HSPA5, HSPA8, HSP90AA1, HSPG2, IGFBP2, IL4R, IL17A, ILK, INPPL1, IRS1, ITGA1, ITGA3, ITGA4, ITGA5, ITGB1, ITGB4, ITGB6, JAK1, JAK2, KDR,
KLK1, KIF22, KPNA2, LCN2, LCP1, LGALS3BP, LGALS4, FADS1, LOX, LPA, LY6E, EPCAM, MAT2A, MATK, MCM5, MDK, MEFV, MEIS1, MET, MFAP1, MGAT5, KITLG, MGMT, MMP11, MMP13,
MMP14, CD200, MRE11, ABCC1, MT1A, MT1B, MT1E, MT1F, MT1G, MT1H, MT1JP, MT1M, MT1L, MT1X, MT2A, MT-CO3, MTNR1A, MUC5AC, CEACAM6, NFATC2, NME2, NMT1, NOS1, NRCAM, OGG1,
PRDX1, SERPINE1, PAWR, PDCD1, PDK1, ENPP3, SERPINA4, PIGR, PKM, PLD2, PLG, PLK1, PMS2, SEPTIN4, PODXL, POLD1, POU1F1, PRKAA2, PRKCZ, PRKG1, MAPK9, PROP1, PRSS1, PRSS2, PSMB7,
PSMB8, PSMB9, PSMB10, PSME1, PSME2, PTEN, PTGS1, PTH1R, PXN, RARB, RNASE1, BRD2, ABCE1, ROCK1, RPL29, S100A8, SAA1, ATXN2, SERPINB3, CCL3, CCL5, CXCL5, SDC2, SELE, MAP2K4,
SHC1, SHMT1, SLC10A2, SLCO2A1, SLPI, FSCN1, SNX1, SP4, SPINK1, SRP9, STC1, SUV39H1, ADAM17, TAP1, TBX5, HNF1B, TCF3, TCF7, TRGV9, CRIPTO, TFAP2A, TFF2, TFF3, TGFBR1, TGIF1,
TIAM1, TIE1, TIMP2, TLR1, TLR5, TOP2A, TPD52, TRAF1, TRIP6, TSC1, TSC2, TWIST1, TNFSF4, UGT1A, UPP1, VEGFC, EZR, VIM, VTN, WNT1, WNT5A, XRCC2, XRCC3, YWHAH, ZFP36,
ZNF148, ZNF217, CXCR4, FZD5, REEP5, DEK, PLA2G7, AIMP2, FOSL1, MFAP5, GPR68, NCOA3, DVL1P1, H4C9, FZD1, FZD7, H4C1, H4C4, H4C6, H4C12, H4C11, H4C3, H4C8, H4C2, H4C5,
H4C13, H4C14, PLA2G6, NR0B2, RUVBL1, PLPP3, PSMG1, NUMB, IRS2, CDC23, EED, TNFSF14, TNFRSF6B, CES2, CCN6, CCN4, PER3, SQSTM1, CDC16, MBD4, BTRC, NOL3, MAP7, AIFM1, EXO1,
DCLK1, GCNT3, MAPKAPK2, PPIG, ADIPOQ, GRAP2, NTN1, ABCG2, AIM2, BCAR1, RB1CC1, FAM30A, FGF19, NR1H4, FGFBP1, ZBTB33, ABCC5, EDIL3, NAMPT, SPRY2, ABCC4, STAG1, CITED2, NOD1, DLC1,
NDRG1, DDX17, KAT5, AHSA1, POSTN, NPRL2, IGF2BP1, KHDRBS3, CELF2, OGA, NEU3, BRD8, PRDX3, TOMM34, METAP2, DSTN, OGFR, UBE2C, WDR5, ADAMTS13, ZNF277, DUSP10, U2AF2, KIFAP3, SPEN,
PALLD, IFT38, KDM6B, LPIN1, SULF1, SASH1, SIRT1, ABCA5, SCRIB, CCNDBP1, SMUG1, ORC6, NUP62, CADM1, NIPBL, USP49, CHRDL2, RNF19A, TPGS2, NGDN, POLDIP2, INTS6, MLH3, SND1, FOXP1,
DKK2, PALD1, IL37, PDCD4, TMEM97, HTRA2, TRDV2, RGCC, OBP2A, EFEMP2, FOXP3, NDUFA13, ZDHHC9, INSIG2, EGFL7, NUSAP1, PRKAG2, SNX9, IL23A, LSR, NLK, UIMC1, GHRL, KRT20, DLL4,
UGT1A9, ESRP1, RNF43, CEP55, PRMT6, LAPTM4B, FERMT1, ASAP3, NKRF, ALG1, PRMT8, PMEPA1, CHPT1, TIGAR, LPAR5, CD248, CEMIP, DANCR, TRIB3, SRPRB, TRPV4, ZNF350, STRA6, MMP25, ANAPC1,
YTHDC2, SLC52A2, GALNT12, TLE6, DHDDS, CDK5RAP3, TET1, TSGA10, ITIH5, VANGL1, YPEL3, PCBD2, ANTXR1, RHBDD1, KDM2B, RIOX2, RSPO3, CABLES1, DMKN, TTYH2, ANIB1, H4C16, SLCO6A1, CD109, PRSS58,
CLDN23, LINC00261, PWAR1, IL23R, AIFM3, LRATD1, SGO1, CCDC80, FLCN, METAP1D, MAGI3, BCL9L, CISD3, ENDOV, RSPO2, VWA2, GSTK1, B3GNT8, HES5, LINC01194, MIRLET7A1, MIRLET7I, MIR125A, MIR146A, MIR148A,
MIR16-1, MIR192, MIR203A, MIR21, MIR210, MIR215, MIR221, MIR222, MIR34A, XRCC6P5, MIR370, MIR449A, H4C15, MT1IP, NME1-NME2, POTEF, C20orf181, DACOR1, LINC01605, H19-ICR

UMLS: C0009375
